Effector memory T cell, Lymph
Homo sapiens, CellMarker 2.0

Cell Ontology: CL:0000813
Papers: Different human resting memory CD4 + T cell subsets show similar low inducibility of latent HIV-2 proviruses. Science translational medicine 2020 (PMID 31996465)
Tissue: Lymph
Condition: normal

Marker genes (1):
- CD45RO: experiment (PMID 31996465)
